Organism: Homo sapiens
Source: Harmonizome dataset HMDB Metabolites of Enzymes
Set type: metabolite
Association: protein-metabolite associations by manual literature curation
Measurement: association by literature curation

Genes (34):
- PNPLA3 (patatin like domain 3, 1-acylglycerol-3-phosphate O-acyltransferase)
- APOA5 (apolipoprotein A5)
- LIPG (lipase G, endothelial type)
- MGLL (monoglyceride lipase)
- P4HB (prolyl 4-hydroxylase subunit beta)
- APOC3 (apolipoprotein C3)
- LIPA (lipase A, lysosomal acid type)
- DGAT2 (diacylglycerol O-acyltransferase 2)
- LIPF (lipase F, gastric type)
- CPT1A (carnitine palmitoyltransferase 1A)
- LPL (lipoprotein lipase)
- SLC27A1 (solute carrier family 27 member 1)
- MTTP (microsomal triglyceride transfer protein)
- LIPE (lipase E, hormone sensitive type)
- MOGAT2 (monoacylglycerol O-acyltransferase 2)
- CEL (carboxyl ester lipase)
- APOA4 (apolipoprotein A4)
- MOGAT1 (monoacylglycerol O-acyltransferase 1)
- PNLIP (pancreatic lipase)
- CD36 (CD36 molecule (CD36 blood group))
- CETP (cholesteryl ester transfer protein)
- DGAT1 (diacylglycerol O-acyltransferase 1)
- APOB (apolipoprotein B)
- APOE (apolipoprotein E)
- PLB1 (phospholipase B1)
- LIPC (lipase C, hepatic type)
- CPT2 (carnitine palmitoyltransferase 2)
- CPT1B (carnitine palmitoyltransferase 1B)
- APOA1 (apolipoprotein A1)
- PNPLA4 (patatin like domain 4, phospholipase and triacylglycerol lipase)
- PNLIPRP1 (pancreatic lipase related protein 1)
- MOGAT3 (monoacylglycerol O-acyltransferase 3)
- PNLIPRP2 (pancreatic lipase related protein 2 (gene/pseudogene))
- CES1 (carboxylesterase 1)

Set: TG(18:1(9Z)/22:6(4Z,7Z,10Z,13Z,16Z,19Z)/20:4(8Z,11Z,14Z,17Z))
Link: http://www.hmdb.ca/metabolites/HMDB50276
